ionotropic glutamate receptor complex (GO:0008328)
Caenorhabditis elegans, WormEnrichr library GO Cellular Component 2018

Set type: genes annotated to a Gene Ontology cellular component

Genes (12):
dlg-1, F23C8.13, glr-1, glr-2, glr-7, let-413, mics-1, nmr-1, sol-1, sol-2, stg-1, stg-2
